Disease: nephrogenic syndrome of inappropriate antidiuresis
Species: Homo sapiens
Database: Alliance of Genome Resources disease annotations
Description: A renal tubular transport disease characterized by inappropriate antidiuretic hormone secretion resulting in inability to excrete a free water load, inappropriately concentrated urine, and undetectable or low plasma arginine vasopressin levels that has material basis in hemizygous gain-of-function mutation in the AVPR2 gene on chromosome Xq28.
Identifier: DOID:0112121
Synonyms: NSIAD
Parent terms: is a X-linked recessive disease; is a inappropriate ADH syndrome; is a renal tubular transport disease
Evidence codes: IAGP association of genotype and phenotype

Associated genes (1):
- AVPR2 (arginine vasopressin receptor 2): implicated, IAGP
